# abnormal neuroendocrine gland morphology

Organism: Mus musculus (genes given as human orthologs)
Source: Harmonizome dataset MPO Gene-Phenotype Associations
Set type: phenotype
Association: gene-phenotype associations from phenotyping studies of knockout mice
Measurement: association by various assays depending on phenotype

any structural anomaly of any of the organized aggregations of cells that function as secretory or excretory organs and that release hormones in response to neural stimuli (Mammalian Phenotype Ontology, MP_0000631)

Genes (106):
LHX4 CHD7 IRS2 BMP4 HMX3 TCF7L2 TRH GAL LATS1 WNT4 MEN1 EGR1 SOX2 NDST1 HES1 TPX2 ESR1 CDKN2C PRL POU3F2 FGF8 CGA POU1F1 EGLN3 PTPRS
VAMP2 ARNT2 MBD5 NOG FUZ CYP11A1 SMPD3 KL CYCS SERP1 TCOF1 CHGB GHR RPGRIP1L TLE5 FGF10 CSHL1 PITX2 NBEA LHX3 SLC23A2 GHRHR ISL1 RB1 SYTL4
PGAP1 WWOX ASCL1 DDR2 CDK4 NPC1 FGFR2 CACNB4 SOX3 GSX1 OTX2 RET ERBB3 CACNA2D2 B4GALT1 NR5A1 SIX6 OTP NKX2-1 ATG5 TBX19 ATCAY SOCS7 DMD DRD2
GLI3 TSHR HESX1 SCG5 FBN1 CRH ANXA1 SIX1 FSHR NEUROD1 MARK2 FOXC1 MSX1 SLC6A3 INSM1 CDKN1B SIM1 DUOX2 DISP1 PITX1 RFX4 NR3C1 PROP1 CYP11B2 TPST2
STX1B HHEX GHRH HMX2 THRB PAX8

Link: http://www.informatics.jax.org/searches/Phat.cgi?id=MP:0000631
